# Diarrhea in children

Organism: Homo sapiens
Source: DisGeNET, all sources
Class: Sign or Symptom

Score below 0.1, mostly text-mined (6):
CXCL8 TNF RNF112 CLDN2 CLDN15 PRSS57

UMLS: C3826452
